ELF4
Homo sapiens, miEAA, miRTarBase mature

microRNAs (21):
- hsa-let-7f-5p
- hsa-miR-124-3p
- hsa-miR-143-5p
- hsa-miR-25-3p
- hsa-miR-26b-5p
- hsa-miR-298
- hsa-miR-331-5p
- hsa-miR-3665
- hsa-miR-376c-3p
- hsa-miR-3944-5p
- hsa-miR-4464
- hsa-miR-4666a-5p
- hsa-miR-4678
- hsa-miR-4748
- hsa-miR-505-3p
- hsa-miR-5087
- hsa-miR-615-3p
- hsa-miR-657
- hsa-miR-8068
- hsa-miR-877-5p
- hsa-miR-92a-3p
